Organism: Gallus gallus
Source: Gene Ontology annotations
Aspect: molecular function
Evidence codes: IBA biological aspect of ancestor; IEA electronic annotation

Genes annotated directly (1):
- RSBN1 (round spermatid basic protein 1 like): enables, IBA; IEA

Genes annotated directly: enables, IEA (4):
- KDM7A (lysine demethylase 7A)
- PHF2 (PHD finger protein 2)
- RAD23A (RAD23 homolog A, nucleotide excision repair protein)
- RAD23B (RAD23 homolog B, nucleotide excision repair protein)

GO term: histone H4K20 demethylase activity
Catalysis of the removal of the methyl group from a modified lysine residue at position 20 of the histone H4 protein. This is a dioxygenase reaction that is dependent on Fe(II) and 2-oxoglutarate.
Identifier: GO:0035575
Synonyms: histone demethylase activity (H4-K20 specific); histone demethylase activity (H4K20-specific); histone H4-K20 demethylase activity; histone H4-methyl-lysine-20 demethylase activity; histone H4K20me demethylase activity
Parent terms: is a 2-oxoglutarate-dependent dioxygenase activity; is a histone H4 demethylase activity
